# ESRRG (estrogen related receptor gamma)

Organism: Homo sapiens
Source: ChEA3 tissue library, adipose
Content: genes co-expressed with the factor in samples of this tissue

Co-expressed genes (300):
NXNL2, CYP46A1, SYCP1, FGF13, RP11-536C10.3, INO80C, FBXO15, RP11-749H20.3, LHFPL5, IQCF3, MAK, CEACAM8, ASB4, SPATA6L, CSMD3, UNC13C, CFAP69, ADAM32, RP11-386I23.1, RPL7L1P9, ENPP6, CCDC169, AC007000.10, RP11-646I6.3, EFCAB5,
EPPIN, ZNF471, AKR1B15, FCRL5, PDZD2, ERVW-1, TRAPPC3L, TECRL, DMD, CCDC38, CCDC30, ACSM2A, RP11-15J10.8, BNIP3P4, ESR2, TSPAN19, CEACAMP1, CAPS2, ZNF429, CHP2, TIGD1, RP11-64D22.1, MYORG, EFCAB6, KCNV1,
NFIB, NPY6RP, PATE2, MKRN5P, CTD-2554C21.2, NUDT16L2P, ANKRD20A8P, ADGB, GPR155, TPH2, LDHAL6CP, RP11-484L7.2, SERPINA10, RP11-203I2.2, SZT2, SNTG2, BMP2KL, CEACAMP5, HTRA4, RP11-9J18.1, HIPK2, AC159540.14, ANKRD30A, CCSER1, GALR1,
CEACAM1, MPV17L, DDX3P1, RP11-289A15.1, SERBP1P6, SNRPGP4, CCDC148, EGFEM1P, OR11A1, SHPRH, NFIA, B4GALNT2, PRDM7, ARID1B, POTEC, BAZ2B, XRCC2, ACSBG1, GPR137C, BCAS3, PGBD2, GCSAML, UGT1A1, RPS4XP5, AP000769.1,
MTND4P23, SULT1C5P, SLFN12L, OPRM1, FMO5, SHOC1, FBXO40, RPS26P21, RP11-428G5.7, CFL1P1, MTRFR, CARINH, FBXL2, RAD51AP1P1, MYLK3, ZSCAN30, CTD-2540L5.9, PRB1, KALRN, AOPEP, MIA2, AP002962.1, REDIC1, EYS, CCDC171,
KATNAL2, ATF7IP, GLB1L3, ZNF208, RNF113B, RPL12P20, RP11-793H13.12, SMG1, UGT8, GADL1, NOPCHAP1, SMAD2, AC008914.1, CCDC122, HTR3B, AC006042.8, ANO2, RP11-454F8.2, PSG3, LPP, EBF1, SYNE2, MTND4P32, AMN1, GARS1P1,
RP11-144O23.22, KYNU, RPL7L1P10, RP11-124L9.2, FYB2, KRT26, IGFL4, RP11-665C16.1, NFX1, MAST4, BEST3, KMT2C, RP11-428I12.1, DYNAP, RP11-183E9.2, ATP10B, PCDHB13, CXCL17, LINC02898, UTRN, ZNF670-ZNF695, MBD5, SPATA31G1, CHD9, TTC34,
CRISP2, RP11-453N18.1, CMSS1, REL, TCAF2, RP11-56B16.1, ZNF480, C6orf163, ZNF750, BCL2, COA1, INTU, ZNF835, RREB1, RP11-1264N5.1, PCBD2, CEACAMP2, AC004076.7, IGFL2, TMEM14EP, NPAP1, YES1P1, DNAH7, ZNF782, CCDC125,
AKR7L, KANSL1, HTN1, CCDC144BP, ACSM2B, RP11-678L1.1, ENO1P3, COBLL1, TEX35, BLTP1, RBM17P2, POTEI, ZNF704, EFHC1, MTCO3P39, FUT1, MYCBP2, NOTCH2NLA, ZNF814, LECT2, CYB5R4, CCDC144A, ENPP7P8, RP11-477G18.2, AGO3,
GPX2, WDPCP, SMG1P3, FAM135B, RDH16, DDHD1, RP1-224A6.8, PTPRS, NECTIN4-AS1, RBMS3, CPLX4, CTCFL, NFAT5, CLN5, AC079753.4, MAGI2, MTND1P32, RP11-455G16.1, PATE4, C8orf34, UPP2, SHISA9, TNS1, SLC10A2, PLEKHA5,
CRYBG3, ZNF493, PSG11, ARGFXP2, VPS13C, SRMP2, CFLAR, TAS2R18P, PTH2R, RALGAPA2, HSD17B2, RP11-635N19.2, RP3-415N12.1, SPDYE8, AC096664.2, WTIP, TAS2R64P, ZBTB37, THSD7B, CHMP1B2P, SLC68A2P, RP11-731D1.1, C4BPB, CFAP221, ARF1P2,
TULP4, RP11-157L3.11, RP1-164F3.8, NPM1P11, SPINK9, ABCA10, ZC3H11D, AC005154.8, AC005477.1, SLC22A25, ARHGAP31, RP3-472M2.2, SPTLC3, ANKRD12, WNK1, VN1R53P, PLXNA4, DEFB108B, MTND4P14, NWD1, VPS13D, NANOGP1, FAT2, SCART1, RP11-629F19.1
